# Isothiocyanates

Organism: Homo sapiens
Source: Harmonizome dataset CTD Gene-Chemical Interactions
Set type: chemical
Association: gene-chemical associations by manual literature curation
Measurement: association by literature curation

An organosulfur compound with the general formula R-N=C=S. (Chemical Entities of Biological Interest Ontology, CHEBI_52221)

Genes (14):
GCLC, GSTA1, GSTA2, GSTA3, GSTP1, GSTT1, MAPK1, MAPK3, NFE2L2, NFKBIA, NOS2, NQO1, PTGS2, TERT

Link: http://ctdbase.org/detail.go?type=chem&acc=D017879
